abnormal vagina epithelium morphology
Mus musculus (genes given as human orthologs), Harmonizome dataset MPO Gene-Phenotype Associations

any structural anomaly of the epithelial layer of the vagina (Mammalian Phenotype Ontology, MP_0001140)

Link: http://www.informatics.jax.org/searches/Phat.cgi?id=MP:0001140
Set type: phenotype
Association: gene-phenotype associations from phenotyping studies of knockout mice
Measurement: association by various assays depending on phenotype

Genes (9):
- NCOA3 (nuclear receptor coactivator 3)
- APC (APC regulator of Wnt signaling pathway)
- TP63 (tumor protein p63)
- GATA5 (GATA binding protein 5)
- FSHR (follicle stimulating hormone receptor)
- RAB25 (RAB25, member RAS oncogene family)
- KRT14 (keratin 14)
- KISS1 (KiSS-1 metastasis suppressor)
- ESR1 (estrogen receptor 1)
